microRNA set: NCKAP5L
Species: Homo sapiens
Database: miEAA, NPInter mature

microRNAs (40):
hsa-miR-346, hsa-miR-373-3p, hsa-miR-125b-1-3p, hsa-miR-520a-5p, hsa-miR-3136-5p, hsa-miR-526b-3p, hsa-miR-1306-3p, hsa-miR-3154, hsa-miR-128-3p, hsa-miR-1908-5p, hsa-miR-532-3p, hsa-miR-302d-3p, hsa-miR-326, hsa-miR-520c-3p, hsa-miR-520b-3p, hsa-miR-302b-3p, hsa-miR-330-3p, hsa-miR-519d-3p, hsa-miR-663a, hsa-miR-27b-3p, hsa-miR-372-3p, hsa-miR-20b-3p, hsa-miR-4319, hsa-miR-212-5p, hsa-miR-520d-5p,
hsa-miR-3141, hsa-miR-744-3p, hsa-miR-302a-3p, hsa-miR-520e-3p, hsa-miR-3160-3p, hsa-miR-93-3p, hsa-miR-1262, hsa-miR-520f-3p, hsa-miR-361-3p, hsa-miR-106b-3p, hsa-miR-604, hsa-miR-302e, hsa-miR-106a-3p, hsa-miR-125a-3p, hsa-miR-3132
